# surfactant homeostasis

Organism: Canis lupus familiaris
Source: Gene Ontology annotations
Aspect: biological process
Evidence codes: IBA biological aspect of ancestor; IEA electronic annotation

Any process involved in the maintenance of a steady-state level of a surface-active agent that maintains the surface tension of a liquid.

Genes annotated directly (2):
- A0A8I3PIT6: involved in, IBA; IEA
- SFTPD (surfactant protein D): involved in, IBA

Genes annotated directly: involved in, IEA (5):
BPIFA1, CTSH, NAPSA, OAS1, RCN3

Identifier: GO:0043129
Parent terms: is a multicellular organismal-level chemical homeostasis
